Disease: transient neonatal diabetes mellitus
Species: Homo sapiens
Database: GenCC gene-disease validity submissions
Identifier: MONDO:0020525

Genes (9):
- HNF1B (HNF1 homeobox B): strong (autosomal dominant, Genomics England PanelApp)
- PLAGL1 (PLAG1 like zinc finger 1): supportive (autosomal dominant, Orphanet) PMID:20301706 PMID:20803656
- INS (insulin): strong (autosomal dominant, Genomics England PanelApp); strong (autosomal recessive, Genomics England PanelApp)
- SLC2A2 (solute carrier family 2 member 2): strong (autosomal recessive, Genomics England PanelApp)
- GCK (glucokinase): strong (autosomal recessive, Genomics England PanelApp)
- ZFP57 (ZFP57 zinc finger protein): strong (autosomal recessive, Genomics England PanelApp); supportive (autosomal dominant, Orphanet) PMID:20301706 PMID:22498247
- KCNJ11 (potassium inwardly rectifying channel subfamily J member 11): supportive (autosomal dominant, Orphanet) PMID:21352428 PMID:21844708
- GATA4 (GATA binding protein 4): strong (autosomal dominant, Genomics England PanelApp)
- ABCC8 (ATP binding cassette subfamily C member 8): strong (autosomal dominant, Genomics England PanelApp); supportive (autosomal dominant, Orphanet) PMID:21738553 PMID:21844708
